# Embramine H1-Antihistamine Action

Organism: Homo sapiens
Source: SMPDB, Enrichment Map gene sets

Genes (8):
PLCB1, PRKCB, GNB1, ITPR1, GNAQ, NFKB1, GNG2, HRH1

Identifier: SMP0062622
